determination of intestine left/right asymmetry
Homo sapiens, Gene Ontology annotations

Determination of the asymmetric location of the intestine loops with respect to the left and right halves of the organism.

Identifier: GO:0071908
Parent terms: is a determination of digestive tract left/right asymmetry
Aspect: biological process
Evidence codes: IMP mutant phenotype

Genes annotated directly (1):
- NPHP3 (nephrocystin 3): involved in, IMP PMID:20007846
